microRNA set: Sh3rf1
Species: Mus musculus
Database: miEAA, miRTarBase mature

microRNAs (2):
- mmu-miR-421-3p
- mmu-miR-30e-5p
